Fam172a
Mus musculus, miEAA, miRTarBase mature

microRNAs (5):
- mmu-miR-340-5p
- mmu-miR-129-5p
- mmu-miR-5120
- mmu-miR-1892
- mmu-miR-582-5p
